Organism: Homo sapiens
Source: Enrichr library ProteomicsDB 2020
Set type: proteins with high abundance in a cell line or tissue by mass spectrometry
Resource: https://www.proteomicsdb.org/

Genes (207):
CNDP2, MRPL13, ERCC6L, PPP2R3A, TTC21B, FMNL3, ANKRD35, RCN1, SETX, FANCA, REST, TPCN1, TRAM1, DCBLD2, LAMB1, NF2, MOXD1, ADAT1, MMP14, LMTK2, UBXN2B, PKIB, TENM3, PKD1, HABP4,
PHF21A, ITGB6, CDCP1, VPS13B, KDM6A, IL18R1, ZNF516, TMSB10, CASZ1, HRAS, FAM114A1, RIPK2, TRIM16, MET, SLC16A3, EVI5, NNMT, COL7A1, PVR, ANO10, TMEM128, ZNF773, RPS7, PRR14L, STARD13,
B4GALT7, STK25, SIRPA, ITGA3, PEX6, ARHGEF40, ARHGAP39, HOMER3, RPL27, PANX1, MACF1, SH3RF1, CRK, GLS, MANSC1, FLCN, RAD51, GRB10, PIGG, FRMD4A, KIF23, WDR1, SLC39A7, WDR47, FOSL1,
PDZD11, NEFL, TRIM44, MT-CO3, TAB2, GGCX, GNG12, VIM, PHLDB2, TNRC18, GTPBP8, MTRR, MTX3, EIF4A1, FOXO3, NRP1, PARVA, FBXO11, TRERF1, TBX3, ARHGAP29, KIF4A, TPM1, CAMK1, SDCBP,
RASSF7, LATS1, DAPK3, CBFA2T2, ARF4, SREBF2, YWHAZ, ATG13, P3H2, AKR1B1, OIP5, UGT1A6, MMADHC, ZBTB2, HSPA12A, TUFT1, RPL6, RAB11FIP5, PLAU, CAPG, PTPN14, BCOR, EPG5, WWTR1, MICAL2,
SPA17, CPNE2, TWNK, SLC9A6, TTC12, RELL1, TBC1D2, LYST, PDXDC1, EGFR, IFRD1, SLC2A1, PEG10, DOP1B, FCER1G, CBX6, PLOD2, SIK2, NOTCH3, TNRC6C, OGFRL1, TRIP13, CLSPN, WDR35, RPS4X,
PTPRG, GPC6, EIF5A2, COL4A1, TRIO, EPHB2, KBTBD2, TNC, FAAP100, CNN3, CTHRC1, CDH2, CDH13, NDEL1, NBEAL1, ANLN, SYNPO, NCEH1, RPS6KC1, CDC25B, NCAM1, AHDC1, SMTN, UTS2, FZD6,
LARP6, AHNAK, PHF12, SHB, NRP2, SPDL1, CSPP1, POLI, ADAMTS1, TP53BP2, DMD, MYL6, RAI14, DPYSL3, METTL2A, ARHGAP31, BARD1, TGFBI, HAUS2, GNA12, PLXNA2, CDO1, MGAT4B, SRGAP1, ARNT,
COBLL1, GTF2IRD1, NCS1, SDF4, EPS8L2, WDR73, REEP3

Gene set: Renal 786O PDB:200175 786O NCI60
